cellular detoxification of nitrogen compound
Aspergillus nidulans FGSC A4, Gene Ontology annotations

Any cellular process that reduces or removes the toxicity of nitrogenous compounds which are dangerous or toxic. This includes the aerobic conversion of toxic compounds to harmless substances.

Identifier: GO:0070458
Synonyms: cellular detoxification of nitrogenous compound
Parent terms: is a detoxification of nitrogen compound; is a cellular detoxification; part of cellular response to stress
Aspect: biological process
Evidence codes: IBA biological aspect of ancestor

Genes annotated directly (2):
- ANIA_03522 (flavohemoglobin fhbB): involved in, IBA
- fhpA (flavohemoprotein): involved in, IBA
